Interleukin-24 (IL24)
Therapeutic Target Database, clinical trial target

Gene: IL24
Synonyms: Suppression of tumorigenicity 16 protein; ST16; Melanoma differentiationassociated gene 7 protein; Melanoma differentiation-associated gene 7 protein; MDA7; MDA-7; Interleukin24; IL-24
Class: Cytokine: interleukin
Function: Has antiproliferative properties on melanoma cells and may contribute to terminal cell differentiation.

Drugs by highest clinical status
Phase 2: INGN-241 (inhibitor)
